Organism: Saccharomyces cerevisiae S288C
Source: Gene Ontology annotations
Aspect: biological process
Evidence codes: IBA biological aspect of ancestor; IEA electronic annotation; IGI genetic interaction; IMP mutant phenotype

Genes annotated directly (3):
- BOR1 (Bor1p): involved in, IBA
- CRZ1 (DNA-binding transcription factor CRZ1): involved in, IGI with CNB1 PMID:9407035; IMP PMID:9407035
- CNB1 (calcineurin regulatory subunit B): involved in, IEA

Further genes annotated to more specific terms (179):
AFT1 AFT2 AIM14 ALR1 ALR2 ALY1 ALY2 ARH1 ARN1 ARN2 ATC1 ATM1 ATX1 ATX2 BOL1 BOL2 BOL3 BTN2 CCC1 CCC2 CMP2 CNA1 COA6 COS3 COT1
CRD1 CSG2 CTH1 CTR2 CUP2 DBF2 ECM27 EMP70 ENA1 ENA2 ENA5 ENB1 ERG29 ERV1 FET3 FET5 FLC2 FRE1 FRE2 FRE3 FRE4 FRE5 FRE6 FRE7 FRE8
FTH1 FYV5 GDT1 GEF1 GEX1 GEX2 GGC1 GIS4 GLC7 GMC1 GRX3 GRX4 GRX5 GRX6 GRX7 HAA1 HAL5 HHT1 HHT2 HMX1 HRK1 ICE2 ICS3 ISU1 ISU2
IZH1 IZH2 IZH3 IZH4 JAC1 KKQ8 LSO1 LSO2 MAC1 MAM3 MCO10 MDM31 MDM32 MDM38 MEH1 MGA2 MMT1 MMT2 MNR2 MSC2 MTM1 NFS1 NHA1 NHX1 NYV1
OCT1 PCA1 PDR5 PER1 PFK1 PFK2 PGM2 PHO80 PIC2 PMA1 PMA2 PMC1 PMR1 PPZ1 PPZ2 PTK2 RAV1 RAV2 RRG1 SAT4 SCO1 SCO2 SIT1 SKP1 SKY1
SLF1 SMF1 SMF2 SMF3 SNQ2 SOD1 SPF1 SSQ1 STV1 TIS11 TMN2 TMN3 TOK1 TRK1 TRK2 UTR1 VAM3 VAM7 VCX1 VHC1 VHS3 VMA1 VMA10 VMA11 VMA13
VMA16 VMA2 VMA22 VMA3 VMA4 VMA5 VMA6 VMA7 VMA8 VMA9 VNX1 VOA1 VPH1 VPH2 VPS3 VPS45 VTI1 YCX1 YFH1 YHC3 YKE4 YLR126C YNR021W YPI1 YPK9
YPR170W-B YVC1 ZRC1 ZRT3

GO term: monoatomic ion homeostasis
Any process involved in the maintenance of an internal steady state of monoatomic ions within an organism or cell. Monatomic ions (also called simple ions) are ions consisting of exactly one atom.
Identifier: GO:0050801
Parent terms: is a chemical homeostasis
Child terms with annotated genes: intracellular monoatomic ion homeostasis (176); monoatomic cation homeostasis (169)
